# GO0060317 cardiac epithelial to mesenchymal transition

Organism: Mus musculus
Source: miEAA, miRWalk GO mature

microRNAs (8):
- mmu-let-7b-5p
- mmu-miR-146a-5p
- mmu-miR-181a-5p
- mmu-miR-340-5p
- mmu-miR-34a-5p
- mmu-miR-541-5p
- mmu-miR-758-3p
- mmu-miR-9-5p
